viable thin vegetative cell
Schizosaccharomyces pombe, PomBase single-locus phenotype annotations

A cell morphology phenotype in which a vegetatively growing cell is viable but has an abnormally low thickness or diameter.

Identifier: FYPO:0001877
Synonyms: thin viable vegetative cell; viable thin cell during vegetative growth; viable vegetative cell with decreased cell diameter; viable vegetative cell with decreased cell thickness; viable vegetative cell with decreased cell width
Parent terms: is a thin cell; is a viable vegetative cell with abnormal cell shape
Child terms with annotated genes: viable thin, elongated vegetative cell (2)

Genes whose perturbation gives this phenotype (3):
- gef1 (RhoGEF for Cdc42 (Gef1)): gef1delta (deletion, microscopy) PMID:29930085
- rga2 (putative Rho-type GTPase-activating protein Rga2): rga2delta (deletion, microscopy) PMID:30639107
- tor2 (TORC1 serine/threonine protein kinase Tor2): tor2-13 (amino_acid_mutation, Not assayed or wild type, microscopy) PMID:29199950; tor2-L2048S (amino_acid_mutation, Not assayed or wild type, microscopy) PMID:29199950

Further genes annotated to more specific terms (1):
- atf1 (Atf-CREB family transcription factor Atf1)
